Organism: Homo sapiens
Source: Harmonizome dataset TargetScan Predicted Conserved microRNA Targets
Set type: microRNA
Association: target gene-microRNA associations predicted using conserved miRNA seed sequences
Measurement: association by computational motif search

Genes (188):
TMEM117, GLG1, TRAK1, PTBP2, FOXQ1, CORO2A, SERINC2, PPP6R3, SP7, LMO4, SLC35D1, GFPT2, KLF5, TMEM63C, RFX1, EYA2, LRP8, VAT1L, ZEB2, SGMS2, ETF1, NIPSNAP2, EAF1, MAP2K1, ACAN,
POLR3G, PTPRU, SLC44A2, CDCA7L, NIBAN1, KCTD9, STK26, KIF1B, GAB2, SCN4B, MTMR10, USP53, ANKHD1, ANKRD50, AMOT, KIAA1671, TCF3, FMNL2, GYS1, PLEC, GALNT9, PDSS1, UXS1, ITPR2, TCF4,
TET3, SLC35F5, TBX15, SMG6, TRA2B, SCN3A, SCN2A, PTDSS1, SLC38A2, PLXNA4, SPTBN1, TRPC1, PHF13, ADAM10, ANKRD29, SNX13, CDH12, CELF1, CCNK, DNAAF5, ANKRD34C, NR4A2, ARRDC1, HSD17B10, SLC12A2,
TMED10, TMEM263, LUC7L2, SYNGR1, GNPDA2, FUT8, FRS2, LCOR, GATAD2B, AKAP12, AFF3, TPP1, DTX1, BMPR1A, GAN, TAF7L, GNAI2, MTUS2, TMEM47, TCF12, FZD5, SP1, JADE1, E2F3, SIX1,
ZSCAN29, MESD, TRIM66, FAM53B, LIFR, SMAP1, ZNF24, GK5, KCNK10, SHISA6, DCP1A, PADI2, DGKB, ANKRD6, KCNJ12, MBNL2, EDIL3, HBEGF, BDP1, KCTD20, FGD4, KIAA0930, CD2AP, ATRN, ZNF449,
RASGRP4, SLC6A15, SUSD6, ADRA2A, PYGO2, DIP2A, PABPC1L2A, PTBP1, PABPC1L2B, FNBP1L, PTPRO, MIGA1, CUL5, CYYR1, CHP1, NFIB, SETBP1, MAPK8IP3, POU2F2, RAB3GAP2, PEG3, FUT4, SORCS1, LSAMP, SIDT2,
NICN1, PIK3C2A, STK38L, SLAIN2, ZNF518A, UBN2, AKT2, VPS13C, SEC14L5, ICMT, GNA13, ANKRD40, SSTR1, LPP, DNAL1, ONECUT2, CTDSPL, CXADR, CREBZF, MAP3K3, BDNF, ELL, KLF12, SH3PXD2A, SPRED1,
CNOT6L, SGCD, FLVCR1, GAB1, ANKFY1, AGO1, TMEM106B, SLC25A53, SLC1A2, CAPRIN1, IDS, MAFG, NMT2

Gene list: hsa-miR-3622a-5p
Link: http://www.targetscan.org/cgi-bin/targetscan/vert_70/targetscan.cgi?mirg=hsa-miR-3622a-5p
